Skeletal dysplasia
Homo sapiens, DisGeNET, all sources

UMLS: C0410528
Class: Congenital Abnormality

Score 0.3 or more (3):
THRA, SLC10A7, PISD

Score 0.1 to 0.3 (114):
- FGFR3 (fibroblast growth factor receptor 3)
- TRPV4 (transient receptor potential cation channel subfamily V member 4)
- RUNX2 (RUNX family transcription factor 2)
- COL2A1 (collagen type II alpha 1 chain)
- FLNA (filamin A)
- EXTL3 (exostosin like glycosyltransferase 3)
- COL1A1 (collagen type I alpha 1 chain)
- CTSK (cathepsin K)
- DMP1 (dentin matrix acidic phosphoprotein 1)
- KIF22 (kinesin family member 22)
- LIFR (LIF receptor subunit alpha)
- PTH1R (parathyroid hormone 1 receptor)
- GDF5 (growth differentiation factor 5)
- LEMD3 (LEM domain containing 3)
- SMARCAL1 (SNF2 related chromatin remodeling annealing helicase 1)
- ALG9 (ALG9 alpha-1,2-mannosyltransferase)
- ACTB (actin beta)
- ACTG1 (actin gamma 1)
- AKT1 (AKT serine/threonine kinase 1)
- ALDH3A2 (aldehyde dehydrogenase 3 family member A2)
- ALPL (alkaline phosphatase, biomineralization associated)
- BMPR1B (bone morphogenetic protein receptor type 1B)
- CDH3 (cadherin 3)
- COL1A2 (collagen type I alpha 2 chain)
- COL3A1 (collagen type III alpha 1 chain)
- DCC (DCC netrin 1 receptor)
- DUSP6 (dual specificity phosphatase 6)
- ERF (ETS2 repressor factor)
- FGF8 (fibroblast growth factor 8)
- FGFR1 (fibroblast growth factor receptor 1)
- GJA1 (gap junction protein alpha 1)
- GLI3 (GLI family zinc finger 3)
- GNAS (GNAS complex locus)
- HBB (hemoglobin subunit beta)
- HSPG2 (heparan sulfate proteoglycan 2)
- IDUA (alpha-L-iduronidase)
- IHH (Indian hedgehog signaling molecule)
- ANOS1 (anosmin 1)
- KCNJ8 (potassium inwardly rectifying channel subfamily J member 8)
- KRAS (KRas proto-oncogene, GTPase)
- LMX1B (LIM homeobox transcription factor 1 beta)
- NEU1 (neuraminidase 1)
- NOTCH2 (notch receptor 2)
- P4HB (prolyl 4-hydroxylase subunit beta)
- ENPP1 (ectonucleotide pyrophosphatase/phosphodiesterase 1)
- PEX1 (peroxisomal biogenesis factor 1)
- PEX6 (peroxisomal biogenesis factor 6)
- PEX7 (peroxisomal biogenesis factor 7)
- PEX10 (peroxisomal biogenesis factor 10)
- PEX12 (peroxisomal biogenesis factor 12)
- PEX13 (peroxisomal biogenesis factor 13)
- PEX14 (peroxisomal biogenesis factor 14)
- PHYH (phytanoyl-CoA 2-hydroxylase)
- CTSA (cathepsin A)
- PTEN (phosphatase and tensin homolog)
- PEX19 (peroxisomal biogenesis factor 19)
- PEX2 (peroxisomal biogenesis factor 2)
- PEX5 (peroxisomal biogenesis factor 5)
- SOX10 (SRY-box transcription factor 10)
- TACR3 (tachykinin receptor 3)
- TCOF1 (treacle ribosome biogenesis factor 1)
- TYROBP (transmembrane immune signaling adaptor TYROBP)
- PEX3 (peroxisomal biogenesis factor 3)
- DCHS1 (dachsous cadherin-related 1)
- PEX11B (peroxisomal biogenesis factor 11 beta)
- HESX1 (HESX homeobox 1)
- FGF17 (fibroblast growth factor 17)
- TRIP11 (thyroid hormone receptor interactor 11)
- HS6ST1 (heparan sulfate 6-O-sulfotransferase 1)
- RECQL4 (RecQ like helicase 4)
- PEX16 (peroxisomal biogenesis factor 16)
- POLR1C (RNA polymerase I and III subunit C)
- IFT140 (intraflagellar transport 140)
- SEC24D (SEC24 homolog D, COPII component)
- ABCC9 (ATP binding cassette subfamily C member 9)
- SF3B4 (splicing factor 3b subunit 4)
- SEMA3A (semaphorin 3A)
- SEC23A (SEC23 homolog A, COPII component)
- B4GALT7 (beta-1,4-galactosyltransferase 7)
- FLRT3 (fibronectin leucine rich transmembrane protein 3)
- NSMF (NMDA receptor synaptonuclear signaling and neuronal migration factor)
- IFT172 (intraflagellar transport 172)
- POLR1D (RNA polymerase I and III subunit D)
- DYNC2LI1 (dynein cytoplasmic 2 light intermediate chain 1)
- TREM2 (triggering receptor expressed on myeloid cells 2)
- PRMT7 (protein arginine methyltransferase 7)
- MAGEL2 (MAGE family member L2)
- IL17RD (interleukin 17 receptor D)
- DYM (dymeclin)
- DYNC2I1 (dynein 2 intermediate chain 1)
- CHD7 (chromodomain helicase DNA binding protein 7)
- PEX26 (peroxisomal biogenesis factor 26)
- WDR11 (WD repeat domain 11)
- ANKH (ANKH inorganic pyrophosphate transport regulator)
- INPP5E (inositol polyphosphate-5-phosphatase E)
- IFT80 (intraflagellar transport 80)
- WDR19 (WD repeat domain 19)
- NLRC4 (NLR family CARD domain containing 4)
- PROK2 (prokineticin 2)
- FAT4 (FAT atypical cadherin 4)
- DYNC2H1 (dynein cytoplasmic 2 heavy chain 1)
- TTC21B (tetratricopeptide repeat domain 21B)
- EHMT1 (euchromatic histone lysine methyltransferase 1)
- SPRY4 (sprouty RTK signaling antagonist 4)
- KISS1R (KISS1 receptor)
- TMEM87B (transmembrane protein 87B)
- DYNC2I2 (dynein 2 intermediate chain 2)
- TMEM67 (transmembrane protein 67)
- SLC39A13 (solute carrier family 39 member 13)
- NLRP3 (NLR family pyrin domain containing 3)
- PROKR2 (prokineticin receptor 2)
- CEP120 (centrosomal protein 120)
- CCDC141 (coiled-coil domain containing 141)
- FEZF1 (FEZ family zinc finger 1)

Score below 0.1, mostly text-mined (69):
SHOX, RMRP, CSGALNACT1, NPR2, PGM3, EBP, CSF1R, GH1, NPPC, SOX9, MAB21L2, POP1, XYLT1, ACP5, ACVR1, ACAN, ATF4, NKX3-2, BMP2, COL10A1, COL11A1, COMP, FBN1, FLNB, FZD2,
GALNS, GYPA, GYPB, GYPE, HSPA9, LFNG, LTBP3, MATN1, NAGLU, NTRK1, ROR2, PDE4D, PRKAR1A, PTH, PTHLH, STAT1, TRPS1, MBTPS1, EFTUD2, EIF2AK3, KIAA0753, MMDK, FST, DLL3, SLC35D1,
SLC35A3, SMUG1, RMP64, C2CD3, B3GAT3, AFF4, SBDS, NANS, IARS2, CYP26B1, DDRGK1, GNPTAB, FGD3, RSPRY1, AMER1, SGMS2, SH3PXD2B, MIR140, SKAP1-AS2
